# sympathetic ganglion

Organism: Mus musculus
Source: TISSUES (Jensen lab), knowledge channel; confidence from 1 to 5
Aspect: BrendaTissueOBO

Any of the aggregations of cell bodies of primarily adrenergic neurons of the sympathetic nervous system, including the ganglia of the sympathetic trunks, the intermediate ganglia, the prevertebral ganglia, and some ganglionic cells in the autonomic plexuses.

Genes annotated directly: confidence 4, UniProtKB-RC (17):
Fbxw11, Crtac1, Nyap1, Atad3a, Sugt1, Fignl1, Rufy3, Ppp4r3a, Stimate, Asl, Toe1, Frmd3, Ndn, Sdk1, Ckb, Zyg11b, Stom

Identifier: BTO:0001333
Parent terms: is a ganglion; part of sympathetic chain
